Organism: Mus musculus
Source: Mouse Genome Informatics, Mammalian Phenotype annotations of single-gene genotypes

Genes whose perturbation gives this phenotype (15):
- Best1 (bestrophin 1): Best1<tm1.1Amar>/Best1<tm1.1Amar> PMID:20053664; Best1<tm1.1Amar>/Best1<+> PMID:20053664
- Bmp4 (bone morphogenetic protein 4): Bmp4<tm1Blh>/Bmp4<+> PMID:11722794
- Cdkn2a (cyclin dependent kinase inhibitor 2A): Cdkn2a<tm1Cjs>/Cdkn2a<tm1Cjs> PMID:11891301; Cdkn2a<em2Cjs>/Cdkn2a<em2Cjs> PMID:28652370
- Cfh (complement component factor h): Cfh<tm1.1Song>/Cfh<tm1.1Song> PMID:28057640
- Efemp1 (epidermal growth factor-containing fibulin-like extracellular matrix protein 1): Efemp1<tm1Lmar>/Efemp1<tm1Lmar> PMID:17664227; Efemp1<tm1Lmar>/Efemp1<+> PMID:17664227
- Ldlr (low density lipoprotein receptor): Ldlr<Hlb301>/Ldlr<Hlb301>
- Mitf (melanogenesis associated transcription factor): Mitf<mi-vit>/Mitf<mi-vit> PMID:8631625
- Pdgfrb (platelet derived growth factor receptor, beta polypeptide): Pdgfrb<tm1Sor>/Pdgfrb<tm5Sor> PMID:11239463
- Prkcq (protein kinase C, theta): Prkcq<tm1Litt>/Prkcq<tm1Litt> PMID:26978024; Prkcq<rpea1>/Prkcq<rpea1> PMID:26978024
- rd21: rd21/rd21
- Rho (rhodopsin): Rho<tm2.1Kpal>/Rho<tm2.1Kpal> PMID:23221340
- Rpl24 (ribosomal protein L24): Rpl24<Bst>/Rpl24<+> PMID:10681427
- Slc4a5 (solute carrier family 4, sodium bicarbonate cotransporter, member 5): Slc4a5<tvrm77>/Slc4a5<tvrm77> PMID:35216333
- Sparc (secreted acidic cysteine rich glycoprotein): Sparc<tm1Hwe>/Sparc<tm1Hwe> PMID:9856777
- Stk35 (serine/threonine kinase 35): Stk35<tm1Kll>/Stk35<tm1Kll> PMID:29970477

Phenotype: retina detachment
part or all of the retinal neural layer is separated from the outer pigmented layer of the retina; may occur with aging or as a result of trauma
Identifier: MP:0003099
Synonyms: detached retina; retinal detachment
Parent terms: is a abnormal retina morphology
Child terms with annotated genes: serous retina detachment (1)
